Phenotype: Non-periodic recurrent fever
Species: Homo sapiens
Database: Human Phenotype Ontology gene annotations
Description: Episodic fever that recurs at irregular intervals.
Identifier: HP:0032324
Parent terms: is a Recurrent fever

Genes with this phenotype in their diseases (2):
- MEFV (MEFV innate immunity regulator, pyrin): Sweet syndrome (ORPHA:3243, frequent)
- PTPN6 (protein tyrosine phosphatase non-receptor type 6): Sweet syndrome (ORPHA:3243, frequent)
